GO term: cytoplasmic translational initiation
Species: Homo sapiens
Database: Gene Ontology annotations
Description: The process preceding formation of the peptide bond between the first two amino acids of a protein in the cytoplasm. This includes the formation of a complex of the ribosome, mRNA or circRNA, and an initiation complex that contains the first aminoacyl-tRNA.
Identifier: GO:0002183
Parent terms: is a translational initiation; part of cytoplasmic translation
Child terms with annotated genes: formation of translation preinitiation complex (8); formation of cytoplasmic translation initiation complex (15); translation reinitiation (4); cap-independent translational initiation (1); cap-dependent translational initiation (6)
Aspect: biological process
Evidence codes: IBA biological aspect of ancestor; IDA direct assay; IEA electronic annotation; IMP mutant phenotype; NAS non-traceable author statement

Genes annotated directly (12):
- EIF2B3 (eukaryotic translation initiation factor 2B subunit gamma): involved in, IDA PMID:27023709; IBA
- EIF4A2 (eukaryotic translation initiation factor 4A2): involved in, IBA
- EIF3M (eukaryotic translation initiation factor 3 subunit M): involved in, IBA; IEA
- EIF2B4 (eukaryotic translation initiation factor 2B subunit delta): involved in, IDA PMID:27023709; IBA
- EIF2B1 (eukaryotic translation initiation factor 2B subunit alpha): involved in, IDA PMID:27023709
- EIF3I (eukaryotic translation initiation factor 3 subunit I): involved in, IBA; IEA
- EIF2B5 (eukaryotic translation initiation factor 2B subunit epsilon): involved in, IDA PMID:27023709
- EIF2B2 (eukaryotic translation initiation factor 2B subunit beta): involved in, IDA PMID:27023709
- RPS3 (ribosomal protein S3): involved in, NAS PMID:15883184
- EIF2S3 (eukaryotic translation initiation factor 2 subunit gamma): involved in, IMP PMID:31836389
- EIF2S2 (eukaryotic translation initiation factor 2 subunit beta): involved in, IMP PMID:31836389
- EIF4A1 (eukaryotic translation initiation factor 4A1): involved in, IDA PMID:34731628; IBA

Genes annotated directly: involved in, IEA (12):
- EIF3A (eukaryotic translation initiation factor 3 subunit A)
- EIF3B (eukaryotic translation initiation factor 3 subunit B)
- EIF3C (eukaryotic translation initiation factor 3 subunit C)
- EIF3CL (eukaryotic translation initiation factor 3 subunit C like)
- EIF3D (eukaryotic translation initiation factor 3 subunit D)
- EIF3E (eukaryotic translation initiation factor 3 subunit E)
- EIF3F (eukaryotic translation initiation factor 3 subunit F)
- EIF3G (eukaryotic translation initiation factor 3 subunit G)
- EIF3H (eukaryotic translation initiation factor 3 subunit H)
- EIF3J (eukaryotic translation initiation factor 3 subunit J)
- EIF3K (eukaryotic translation initiation factor 3 subunit K)
- EIF3L (eukaryotic translation initiation factor 3 subunit L)

Further genes annotated to more specific terms (14):
MTIF2, DHX29, RBM4, MIF4GD, MCTS1, EIF4G1, SLBP, EIF2D, NCBP2, EIF2S3B, MCTS2, DENR, EIF5, NCBP1
